# imetit

Organism: Homo sapiens
Source: DSigDB
Evidence: ChEMBL activity

Targets (4):
- CYP2D6 (cytochrome P450 family 2 subfamily D member 6 (gene/pseudogene)): AC50 25118.9 nM; AC50 6309.57 nM; Potency 25118.9 nM; Potency 6309.6 nM
- CYP3A4 (cytochrome P450 family 3 subfamily A member 4): AC50 15848.9 nM; Potency 15848.9 nM
- EHMT2 (euchromatic histone lysine methyltransferase 2): Potency 7519.3 nM
- THPO (thrombopoietin): Potency 794.3 nM
